myoclonic dystonia 11
Danio rerio, Alliance of Genome Resources disease annotations

A myoclonic dystonia that is characterized by myoclonic jerks affecting mostly proximal muscles, and has material basis in autosomal dominant inheritance of heterozygous mutation in the epsilon-sarcoglycan gene (SGCE) on chromosome 7q21.

Identifier: DOID:0090034
Synonyms: dystonia 11; DYT11; SGCE-related condition; SGCE-RELATED DISORDERS
Parent terms: is a autosomal dominant disease; is a myoclonic dystonia
Evidence codes: IEA electronic annotation

Associated genes (1):
- sgce (sarcoglycan, epsilon): implicated via orthology, IEA based on SGCE (Hsa), Sgce (Mmu)
